GO term: mitochondrial respiratory chain complex assembly
Species: Xenopus laevis
Database: Gene Ontology annotations
Description: The aggregation, arrangement and bonding together of a set of components to form a mitochondrial respiratory chain complex or between respiratory chain complexes to form high-order structures.
Identifier: GO:0033108
Parent terms: is a protein-containing complex assembly; part of mitochondrion organization
Child terms with annotated genes: mitochondrial respiratory chain complex I assembly (9); mitochondrial respiratory chain complex IV assembly (3); mitochondrial respiratory chain complex III assembly (6); mitochondrial respirasome assembly (1)
Aspect: biological process
Evidence codes: IEA electronic annotation

Genes annotated directly (2):
- chchd4.L (coiled-coil-helix-coiled-coil-helix domain containing 4 L homeolog): acts upstream of or within, IEA
- chchd4.S (coiled-coil-helix-coiled-coil-helix domain containing 4 S homeolog): acts upstream of or within, IEA

Further genes annotated to more specific terms (19):
uqcc1.S, cox20.L, lyrm2.S, lyrm7.L, ndufaf7.S, pet100.L, uqcc6.L, timmdc1.L, ecsit.S, uqcc3.L, ndufaf5.L, uqcc3.S, rab5if.L, nubpl.L, ndufaf3.L, foxred1.L, ndufaf4.L, bcs1l.L, coa3.L
